Gene set: Tonsil-L2-ncsMBC
Species: Homo sapiens
Database: Enrichr library Azimuth 2023
Set type: marker genes of a cell type
Resource: https://azimuth.hubmapconsortium.org/

Genes (9):
FNBP1L ROR1 PDE4B SHISAL2A C1orf162 CEPT1 DRAM2 S1PR1 L1TD1
